# MP_DECREASED_SUSCEPTIBILITY_TO_VIRAL_INFECTION

Organism: Mus musculus
Source: MSigDB 2026.2.Mm, Mammalian Phenotype Ontology

reduced likelihood that an organism will develop ill effects from a viral infection or from components of or toxins produced by a virus

Members (99):
- Ace2 (angiotensin converting enzyme 2)
- Akip1 (A kinase interacting protein 1)
- Apobec3 (apolipoprotein B mRNA editing enzyme, catalytic polypeptide 3)
- AU040320 (expressed sequence AU040320)
- C3 (complement component 3)
- C4b (complement C4B)
- Ccdc50 (coiled-coil domain containing 50)
- Ccl3 (C-C motif chemokine ligand 3)
- Ccr1 (C-C motif chemokine receptor 1)
- Ccr5 (C-C motif chemokine receptor 5)
- Cd200r1 (CD200 receptor 1)
- Cd274 (CD274 antigen)
- Cd59a (CD59a antigen)
- Ceacam1 (CEA cell adhesion molecule 1)
- Cfb (complement factor B)
- Clec4g (C-type lectin domain family 4, member g)
- Cpsf6 (cleavage and polyadenylation specific factor 6)
- Cxcr3 (C-X-C motif chemokine receptor 3)
- Cxcr4 (C-X-C motif chemokine receptor 4)
- Ddit3 (DNA-damage inducible transcript 3)
- Ddx46 (DEAD box helicase 46)
- Dgkz (diacylglycerol kinase zeta)
- Dhx58 (DExH-box helicase 58)
- Dicer1 (dicer 1, ribonuclease type III)
- Dmd (dystrophin, muscular dystrophy)
- Dpp4 (dipeptidylpeptidase 4)
- Fgl2 (fibrinogen-like protein 2)
- Gab2 (growth factor receptor bound protein 2-associated protein 2)
- Grb2 (growth factor receptor bound protein 2)
- H2-Ob (histocompatibility 2, O region beta locus)
- Havcr2 (hepatitis A virus cellular receptor 2)
- Ifnar1 (interferon (alpha and beta) receptor 1)
- Igdcc4 (immunoglobulin superfamily, DCC subclass, member 4)
- Il1b (interleukin 1 beta)
- Jchain (immunoglobulin joining chain)
- Kctd9 (potassium channel tetramerisation domain containing 9)
- Khsrp (KH-type splicing regulatory protein)
- Klra8 (killer cell lectin-like receptor, subfamily A, member 8)
- Klrk1 (killer cell lectin-like receptor subfamily K, member 1)
- Ldlrad3 (low density lipoprotein receptor class A domain containing 3)
- Lgals8 (lectin, galactose binding, soluble 8)
- Lsm3 (LSM3 homolog, U6 small nuclear RNA and mRNA degradation associated)
- Lyset (lysosomal enzyme trafficking factor)
- Marchf2 (membrane associated ring-CH-type finger 2)
- Marchf5 (membrane associated ring-CH-type finger 5)
- Mbp (myelin basic protein)
- Mmp9 (matrix metallopeptidase 9)
- Mst1r (macrophage stimulating 1 receptor (c-met-related tyrosine kinase))
- Mxra8 (matrix-remodelling associated 8)
- Ncf1 (neutrophil cytosolic factor 1)
- Ncr1 (natural cytotoxicity triggering receptor 1)
- Nectin1 (nectin cell adhesion molecule 1)
- Nfkb1 (nuclear factor of kappa light polypeptide gene enhancer in B cells 1, p105)
- Oasl1 (2'-5' oligoadenylate synthetase-like 1)
- Olah (oleoyl-ACP hydrolase)
- Otud1 (OTU domain containing 1)
- Otud3 (OTU domain containing 3)
- Otud6a (OTU domain containing 6A)
- Padi4 (peptidyl arginine deiminase, type IV)
- Peli3 (pellino 3)
- Pias1 (protein inhibitor of activated STAT 1)
- Pla2g2d (phospholipase A2, group IID)
- Plcb2 (phospholipase C, beta 2)
- Plp1 (proteolipid protein (myelin) 1)
- Rnaseh2a (ribonuclease H2, large subunit)
- Rnf115 (ring finger protein 115)
- Rnf122 (ring finger protein 122)
- Rnf144b (ring finger protein 144B)
- Rnf39 (ring finger protein 39)
- Rtp4 (receptor transporter protein 4)
- Setd3 (SET domain containing 3)
- Slc38a8 (solute carrier family 38, member 8)
- Socs1 (suppressor of cytokine signaling 1)
- Spp1 (secreted phosphoprotein 1)
- Stat6 (signal transducer and activator of transcription 6)
- Ticam1 (TIR domain containing adaptor molecule 1)
- Tlr2 (toll-like receptor 2)
- Tlr3 (toll-like receptor 3)
- Tlr4 (toll-like receptor 4)
- Tmem41b (transmembrane protein 41B)
- Tmprss2 (transmembrane protease, serine 2)
- Tnfrsf10b (tumor necrosis factor receptor superfamily, member 10b)
- Tnfrsf14 (tumor necrosis factor receptor superfamily, member 14 (herpesvirus entry mediator))
- Trafd1 (TRAF type zinc finger domain containing 1)
- Trim13 (tripartite motif-containing 13)
- Trim29 (tripartite motif-containing 29)
- Trim40 (tripartite motif-containing 40)
- Trim55 (tripartite motif-containing 55)
- Trim7 (tripartite motif-containing 7)
- Ube2s (ubiquitin-conjugating enzyme E2S)
- Uggt1 (UDP-glucose glycoprotein glucosyltransferase 1)
- Usp18 (ubiquitin specific peptidase 18)
- Usp21 (ubiquitin specific peptidase 21)
- Usp49 (ubiquitin specific peptidase 49)
- Wfdc1 (WAP four-disulfide core domain 1)
- Ythdf3 (YTH N6-methyladenosine RNA binding protein 3)
- Zdhhc11 (zinc finger, DHHC domain containing 11)
- Zfp639 (zinc finger protein 639)
- Zfyve1 (zinc finger, FYVE domain containing 1)

Exact source: MP:0002410
